# RNA-templated DNA biosynthetic process

Organism: Danio rerio
Source: Gene Ontology annotations
Aspect: biological process
Evidence codes: IEA electronic annotation

A DNA biosynthetic process that uses RNA as a template for RNA-dependent DNA polymerases (e.g. reverse transcriptase) that synthesize the new strand.

Genes annotated directly: involved in, IEA (11):
ahcy, cuzd1.1, dapk2b, hspa12b, im:7147916, mtmr7a, polq, si:dkey-150i13.2, tep1, terf2, zgc:174696

Further genes annotated to more specific terms (8):
nhp2 gar1 rad50 nop10 hmbox1b hmbox1a rpa1 acd

Identifier: GO:0006278
Synonyms: RNA-dependent DNA biosynthetic process
Parent terms: is a DNA biosynthetic process
Child terms with annotated genes: telomere maintenance via telomerase (8)
